Gene list: Abnormal Vertebral Arch Morphology (MP:0004599)
Species: Mus musculus
Database: Enrichr library KOMP2 Mouse Phenotypes 2022
Set type: genes associated with a phenotype
Resource: https://www.mousephenotype.org/

Genes (46):
- Vps53 (VPS53 GARP complex subunit)
- Epc2 (enhancer of polycomb homolog 2)
- Wdtc1 (WD and tetratricopeptide repeats 1)
- Ralb (Ras like proto-oncogene B)
- Twist1 (twist basic helix-loop-helix transcription factor 1)
- Fbn2 (fibrillin 2)
- Dele1 (DAP3 binding cell death enhancer 1)
- Brinp3 (bone morphogenetic protein/retinoic acid inducible neural specific 3)
- Stk26 (serine/threonine kinase 26)
- Fbxo25 (F-box protein 25)
- Phex (phosphate regulating endopeptidase homolog, X-linked)
- Pld5 (phospholipase D family member 5)
- Xbp1 (X-box binding protein 1)
- Glg1 (golgi apparatus protein 1)
- Marveld3 (MARVEL (membrane-associating) domain containing 3)
- Gldc (glycine decarboxylase)
- Tram2 (translocating chain-associating membrane protein 2)
- Mex3b (mex3 RNA binding family member B)
- Brd2 (bromodomain containing 2)
- Duoxa2 (dual oxidase maturation factor 2)
- Prss48 (serine protease 48)
- Cluh (clustered mitochondria homolog)
- Runx2 (runt related transcription factor 2)
- Coa6 (cytochrome c oxidase assembly factor 6)
- Mysm1 (myb-like, SWIRM and MPN domains 1)
- Hcar1 (hydrocarboxylic acid receptor 1)
- Skida1 (SKI/DACH domain containing 1)
- Fgf20 (fibroblast growth factor 20)
- Kera (keratocan)
- Tent4a (terminal nucleotidyltransferase 4A)
- Calb1 (calbindin 1)
- Cul9 (cullin 9)
- Trim9 (tripartite motif-containing 9)
- Ap4e1 (adaptor-related protein complex AP-4, epsilon 1)
- Btbd3 (BTB domain containing 3)
- Spopl (speckle-type BTB/POZ protein-like)
- Cer1 (cerberus 1, DAN family BMP antagonist)
- Slc25a30 (solute carrier family 25, member 30)
- Gal3st1 (galactose-3-O-sulfotransferase 1)
- Sh2d5 (SH2 domain containing 5)
- Selenok (selenoprotein K)
- Aff3 (AF4/FMR2 family, member 3)
- Spred1 (sprouty protein with EVH-1 domain 1, related sequence)
- Zfhx2 (zinc finger homeobox 2)
- Dcbld2 (discoidin, CUB and LCCL domain containing 2)
- Trabd2b (TraB domain containing 2B)
